Relations of Homo sapiens SH3GLB1 in curated interaction databases, through Pathway Commons

SH3GLB1 interacts with AARSD1 (BioGRID) [PMID 22863883]; ABCG1 (IntAct) [PMID 32814053]; ABHD12B (IntAct) [PMID 32814053]; ABHD5 (IntAct/BioGRID) [PMID 32296183]; ACSF2 (IntAct) [PMID 32814053]; ACSL4 (BioGRID) [PMID 21252234]; ACTR2 (BioGRID) [PMID 22863883]; ACTR3 (BioGRID) [PMID 22863883]; ADAM15 (IntAct/BioGRID) [PMID 16374509]; ADAM9 (HPRD) [PMID 10531379]; AGFG1 (BioGRID) [PMID 22863883]; AGL (IntAct) [PMID 20562859]; AGR2 (IntAct) [PMID 32814053]; AGTRAP (IntAct/BioGRID) [PMID 32296183]; AK8 (IntAct) [PMID 32814053]; AKR1C8 (IntAct) [PMID 32814053]; ALKBH3 (IntAct) [PMID 32814053]; AMPH (HPRD) [PMID 12456676]; ANKEF1 (IntAct) [PMID 32814053]; APOA1 (IntAct) [PMID 32814053]; APOA4 (IntAct) [PMID 32814053]; APOH (IntAct) [PMID 32814053]; APP (BioGRID) [PMID 21832049]; ARFIP2 (IntAct/BioGRID) [PMID 32296183, 32814053]; ARHGAP17 (BioGRID/HPRD) [PMID 11431473].
SH3GLB1 interacts with ARPC1A (BioGRID) [PMID 22863883]; ARPC2 (BioGRID) [PMID 22863883]; ARPC4 (BioGRID) [PMID 22863883]; ATF4 (IntAct) [PMID 32814053]; ATG5 (IntAct) [PMID 20562859]; ATP5MG (IntAct) [PMID 32814053]; ATP9A (BioGRID) [PMID 33961781]; BAAT (IntAct) [PMID 32814053]; BAP1 (BioGRID) [PMID 35446349]; BAX (BIND/IntAct/BioGRID/HPRD) [PMID 11161816, 11259440, 19074440]; BECN1 (IntAct/DIP) [PMID 20562859, 24056303]; BIN1 (HPRD) [PMID 12456676]; BSND (IntAct) [PMID 32814053]; C1D (IntAct/BioGRID) [PMID 32296183, 32814053]; C4orf33 (IntAct) [PMID 32814053]; CACFD1 (IntAct/BioGRID) [PMID 32296183]; CALR (BioGRID) [PMID 22863883]; CALU (BioGRID) [PMID 22863883]; CAPN3 (IntAct) [PMID 32814053]; CCDC22 (BioGRID) [PMID 26344197]; CCNC (IntAct) [PMID 32814053]; CCNF (BioGRID) [PMID 36114006]; CCNL1 (IntAct) [PMID 32814053]; CD4 (IntAct) [PMID 32814053]; CD40LG (BIND) [PMID 11161816].
SH3GLB1 interacts with CDH1 (BioGRID) [PMID 25468996]; CDK2AP1 (IntAct/BioGRID) [PMID 26496610]; CDK5 (IntAct/BioGRID) [PMID 27173435]; CDKN2D (BioGRID) [PMID 30217970]; CEP128 (IntAct/BioGRID) [PMID 26638075]; CETN3 (IntAct) [PMID 32814053]; CFTR (IntAct) [PMID 36012204]; CHORDC1 (IntAct/BioGRID) [PMID 27173435]; CIDEB (IntAct) [PMID 32814053]; CLTA (IntAct) [PMID 32814053]; CMTM5 (IntAct/BioGRID) [PMID 25416956, 32296183]; COMMD3 (BioGRID) [PMID 26344197]; COPB2 (DIP) [PMID 24056303]; COPZ1 (IntAct/BioGRID) [PMID 27173435]; COQ8A (IntAct/BioGRID) [PMID 25910212, 32296183, 32814053]; CRCT1 (IntAct) [PMID 32814053]; CUL2 (IntAct/BioGRID) [PMID 20562859]; CYBRD1 (IntAct) [PMID 32814053]; CYP2C8 (IntAct) [PMID 32814053]; DDX27 (IntAct) [PMID 20562859]; DESI2 (IntAct/BioGRID) [PMID 32296183]; DHRS1 (IntAct) [PMID 32814053]; DIS3 (IntAct/BioGRID) [PMID 27173435]; DNAJC1 (IntAct) [PMID 32814053]; DNM2 (HPRD) [PMID 12456676].
SH3GLB1 interacts with DOCK10 (IntAct) [PMID 32814053]; DRG1 (IntAct/BioGRID) [PMID 27173435]; EDEM1 (BioGRID) [PMID 32423001]; EIF3F (IntAct) [PMID 32814053]; ELL2 (IntAct) [PMID 32814053]; EPM2A (IntAct) [PMID 32814053]; EXOSC5 (BioGRID) [PMID 30217970]; F8A1 (IntAct/BioGRID) [PMID 23414517]; F8A2 (IntAct/BioGRID) [PMID 23414517]; F8A3 (IntAct/BioGRID) [PMID 23414517]; FAM114A2 (IntAct/BioGRID) [PMID 32296183]; FAM177A1 (IntAct) [PMID 32814053]; FAM9A (IntAct) [PMID 32814053]; FASTKD2 (IntAct) [PMID 32814053]; FCGRT (IntAct/BioGRID) [PMID 28514442, 33961781]; FERRY3 (IntAct) [PMID 32814053]; FGA (IntAct) [PMID 32814053]; FLAD1 (BioGRID) [PMID 26344197]; FLNC (IntAct) [PMID 20562859]; FLT3LG (IntAct) [PMID 32814053]; FN1 (IntAct/BioGRID) [PMID 23414517]; FUNDC1 (IntAct/BioGRID) [PMID 25416956]; FUT6 (IntAct) [PMID 32814053]; GADD45A (IntAct/BioGRID) [PMID 21988832]; GADD45G (BioGRID) [PMID 21988832].
SH3GLB1 interacts with GHITM (IntAct) [PMID 32814053]; GIMAP1 (IntAct) [PMID 32814053]; GNB4 (IntAct) [PMID 32814053]; GORASP2 (IntAct/BioGRID) [PMID 27173435]; GSTP1 (IntAct/BioGRID) [PMID 23414517]; GTF2H1 (IntAct) [PMID 32814053]; GYS1 (IntAct) [PMID 20562859]; H2AP (IntAct) [PMID 32814053]; H3-5 (IntAct) [PMID 32814053]; H3C1 (IntAct) [PMID 32814053]; H3C10 (IntAct) [PMID 32814053]; H3C11 (IntAct) [PMID 32814053]; H3C12 (IntAct) [PMID 32814053]; H3C2 (IntAct) [PMID 32814053]; H3C3 (IntAct) [PMID 32814053]; H3C4 (IntAct) [PMID 32814053]; H3C6 (IntAct) [PMID 32814053]; H3C7 (IntAct) [PMID 32814053]; H3C8 (IntAct) [PMID 32814053]; HCCS (IntAct) [PMID 32814053]; HSCB (IntAct/BioGRID) [PMID 28380382]; HSPBP1 (BioGRID) [PMID 22863883]; HTATIP2 (IntAct/BioGRID) [PMID 21252234, 32296183]; HTT (HPRD) [PMID 12456676]; IRAK2 (IntAct/BioGRID) [PMID 32707033].
SH3GLB1 interacts with IRGM (BioGRID) [PMID 22174682]; ITCH (BioGRID) [PMID 19341794]; ITGB1BP2 (IntAct/BioGRID) [PMID 23414517]; JMJD7 (IntAct) [PMID 32814053]; JPT1 (IntAct) [PMID 32814053]; KCTD17 (IntAct) [PMID 32814053]; KIF14 (BioGRID) [PMID 31586073]; KIFBP (BioGRID) [PMID 22863883]; KLHDC10 (BioGRID) [PMID 20562859]; KRI1 (IntAct) [PMID 20562859]; LAMTOR1 (BioGRID) [PMID 34079125]; LAP3 (BioGRID) [PMID 22863883]; LGALS9C (IntAct) [PMID 32814053]; LPP (BioGRID) [PMID 22863883]; LRRC59 (IntAct) [PMID 20562859]; LY9 (IntAct) [PMID 32814053]; MAGEA8 (IntAct) [PMID 32814053]; MAGEB18 (IntAct) [PMID 32814053]; MAL2 (IntAct/BioGRID) [PMID 32296183, 32814053]; MAOB (IntAct) [PMID 32814053]; MAPT (IntAct) [PMID 35063084]; MCFD2 (IntAct) [PMID 32814053]; MIEF2 (IntAct) [PMID 32814053]; MRI1 (IntAct) [PMID 32814053]; MTA1 (HPRD) [PMID 15978591].
SH3GLB1 interacts with MUC15 (IntAct) [PMID 32814053]; MYC (IntAct) [PMID 32814053]; NAA60 (IntAct) [PMID 32814053]; NAGK (IntAct) [PMID 32814053]; NBAS (DIP) [PMID 24056303]; NCBP2AS2 (IntAct) [PMID 32814053]; NDC80 (BioGRID) [PMID 34079125]; NFYB (IntAct) [PMID 32814053]; NIF3L1 (BioGRID) [PMID 22863883]; NPFF (IntAct) [PMID 32814053]; NSUN2 (BioGRID) [PMID 22863883]; P3H1 (BioGRID) [PMID 22863883]; PCNA (IntAct) [PMID 26030842]; PDE4A (IntAct) [PMID 32814053]; PEDS1 (IntAct) [PMID 32814053]; PGAM2 (IntAct) [PMID 20562859]; PIK3C3 (IntAct/DIP) [PMID 24056303]; PIK3CA (IntAct) [PMID 34591642]; PITPNA (IntAct) [PMID 32814053]; PITPNB (IntAct) [PMID 32814053]; PLIN3 (IntAct) [PMID 32814053]; POLA2 (IntAct) [PMID 32814053]; PPBP (IntAct) [PMID 32814053]; PPP1R21 (IntAct) [PMID 32814053]; PPP2R5D (BioGRID) [PMID 22863883].
SH3GLB1 interacts with PRCC (IntAct/BioGRID) [PMID 27173435]; PRKACA (BioGRID) [PMID 22863883]; PRPH2 (IntAct) [PMID 32814053]; PSMA1 (IntAct/BioGRID) [PMID 25416956]; PTGDS (IntAct) [PMID 32814053]; PTGES3L-AARSD1 (BioGRID) [PMID 22863883]; RAB5A (BioGRID) [PMID 21252234]; RABAC1 (IntAct/BioGRID) [PMID 32296183]; RABGGTB (IntAct/BioGRID) [PMID 23414517]; RANGAP1 (BioGRID) [PMID 22863883]; RBBP4 (IntAct) [PMID 32814053]; REEP6 (IntAct) [PMID 32814053]; RHEX (IntAct/BioGRID) [PMID 32296183]; RIC8A (IntAct/BioGRID) [PMID 32296183, 32814053]; RINT1 (DIP) [PMID 24056303]; RPA2 (BioGRID) [PMID 22863883]; RPL36AL (IntAct) [PMID 20562859]; RPRD1A (BioGRID) [PMID 26344197]; RPS4X (IntAct) [PMID 32814053]; RPS6KL1 (IntAct/BioGRID) [PMID 32707033]; SARNP (IntAct/BioGRID) [PMID 27173435]; SCAMP1 (IntAct) [PMID 32814053]; SCYL2 (IntAct/BioGRID) [PMID 27173435]; SDF4 (IntAct) [PMID 32814053]; SEPTIN11 (IntAct/BioGRID) [PMID 27173435].
SH3GLB1 interacts with SEPTIN7 (IntAct/BioGRID) [PMID 27173435]; SERPINA3 (IntAct) [PMID 32814053]; SERPINB13 (IntAct/BioGRID) [PMID 28514442]; SERPINB3 (IntAct/BioGRID) [PMID 26186194, 28514442, 33961781]; SFXN3 (IntAct) [PMID 32814053]; SH3BP5L (IntAct) [PMID 32814053]; SH3GL1 (BioGRID) [PMID 22863883]; SH3GLB2 (BIND/IntAct/BioGRID/HPRD) [PMID 11161816, 20562859, 22863883, 23414517, 25416956, 27107012 and 5 more]; SH3KBP1 (BioGRID) [PMID 11894096]; SHCBP1L (IntAct) [PMID 32814053]; SIN3A (IntAct/BioGRID) [PMID 32296183]; SMIM12 (IntAct) [PMID 32814053]; SMIM5 (IntAct/BioGRID) [PMID 32296183]; SMPD2 (IntAct) [PMID 32814053]; SNW1 (IntAct) [PMID 32814053]; SNX1 (IntAct/BioGRID) [PMID 32296183]; SNX4 (IntAct/BioGRID) [PMID 32296183]; SPART (IntAct) [PMID 32814053]; SPHK1 (IntAct) [PMID 32814053]; SPIN2B (IntAct) [PMID 32814053]; SQSTM1 (IntAct) [PMID 20562859]; STK38 (BioGRID) [PMID 36736316]; SUB1 (IntAct/BioGRID) [PMID 27173435]; SUCNR1 (IntAct) [PMID 32814053]; SYNCRIP (IntAct) [PMID 32814053].
SH3GLB1 interacts with SYNGR3 (IntAct/BioGRID) [PMID 32296183, 32814053]; SYNJ1 (HPRD) [PMID 14704270]; SYP (IntAct/BioGRID) [PMID 32296183, 32814053]; SYT16 (IntAct) [PMID 32814053]; TAX1BP1 (IntAct/BioGRID) [PMID 23414517]; TCOF1 (IntAct) [PMID 20562859]; TERF1 (IntAct) [PMID 32814053]; TFIP11 (IntAct/BioGRID) [PMID 25416956, 31515488, 32296183]; TGM1 (IntAct) [PMID 32814053]; THG1L (BioGRID) [PMID 22863883]; TIGAR (IntAct) [PMID 32814053]; TIMM23 (IntAct) [PMID 32814053]; TMEM109 (IntAct) [PMID 20562859]; TMEM115 (IntAct) [PMID 32814053]; TMEM171 (IntAct) [PMID 32814053]; TOE1 (IntAct) [PMID 20562859]; TOMM22 (IntAct) [PMID 32814053]; TPD52 (IntAct/BioGRID) [PMID 32296183]; TPD52L2 (IntAct/BioGRID) [PMID 22863883, 25416956, 32296183]; TPRKB (BioGRID) [PMID 22863883]; TRIM5 (IntAct) [PMID 32814053]; TRIM67 (BioGRID) [PMID 36215168]; TRIM69 (IntAct) [PMID 32814053]; TTN (IntAct/BioGRID) [PMID 23414517]; TTPA (IntAct) [PMID 32814053].
SH3GLB1 interacts with TTYH1 (IntAct) [PMID 32814053]; TUBA1C (IntAct) [PMID 32814053]; UBE2G1 (IntAct) [PMID 32814053]; UBE2I (BioGRID) [PMID 26344197]; UBL7 (IntAct/BioGRID) [PMID 23414517]; USP14 (BioGRID) [PMID 26344197]; USP7 (IntAct/BioGRID) [PMID 20562859]; UVRAG (IntAct/DIP) [PMID 17891140, 24056303]; VPS26C (BioGRID) [PMID 26344197]; WARS1 (BioGRID) [PMID 26344197]; WDR36 (IntAct) [PMID 20562859]; WIF1 (BioGRID) [PMID 33961781]; XPO7 (BioGRID) [PMID 26344197]; YIF1A (IntAct) [PMID 32814053]; ZBTB14 (IntAct) [PMID 32814053]; ZC2HC1C (IntAct) [PMID 32814053]; ZNF207 (IntAct) [PMID 20562859]; ZNF576 (IntAct/BioGRID) [PMID 25416956, 32296183]; ZNF829 (IntAct) [PMID 32814053]; ZNRD2 (IntAct) [PMID 20562859]; ZW10 (DIP) [PMID 24056303].